microRNA set: GUGGAAG
Species: Mus musculus
Database: miEAA, miRBase Seed family mature

microRNAs (1):
mmu-miR-6917-5p
